PEP-16:0/18:1(11Z))
Homo sapiens, Harmonizome dataset HMDB Metabolites of Enzymes

Link: http://www.hmdb.ca/metabolites/HMDB11341
Set type: metabolite
Association: protein-metabolite associations by manual literature curation
Measurement: association by literature curation

Genes (30):
- ABHD4 (abhydrolase domain containing 4, N-acyl phospholipase B)
- ATP10A (ATPase phospholipid transporting 10A (putative))
- ATP10B (ATPase phospholipid transporting 10B (putative))
- ATP10D (ATPase phospholipid transporting 10D (putative))
- ATP11A (ATPase phospholipid transporting 11A)
- ATP11B (ATPase phospholipid transporting 11B (putative))
- ATP11C (ATPase phospholipid transporting 11C (ATP11C blood group))
- ATP8A1 (ATPase phospholipid transporting 8A1)
- ATP8A2 (ATPase phospholipid transporting 8A2)
- ATP8B1 (ATPase phospholipid transporting 8B1)
- ATP8B2 (ATPase phospholipid transporting 8B2)
- ATP8B3 (ATPase phospholipid transporting 8B3)
- ATP8B4 (ATPase phospholipid transporting 8B4 (putative))
- ATP9A (ATPase phospholipid transporting 9A)
- CEPT1 (choline/ethanolamine phosphotransferase 1)
- NAPEPLD (N-acyl phosphatidylethanolamine phospholipase D)
- PEBP1 (phosphatidylethanolamine binding protein 1)
- PEBP4 (phosphatidylethanolamine binding protein 4)
- PISD (phosphatidylserine decarboxylase)
- PLD1 (phospholipase D1)
- PLD2 (phospholipase D2)
- PLD3 (phospholipase D family member 3)
- PLD4 (phospholipase D family member 4)
- PLSCR1 (phospholipid scramblase 1)
- PLSCR2 (phospholipid scramblase 2)
- PLSCR3 (phospholipid scramblase 3)
- PLSCR4 (phospholipid scramblase 4)
- PLSCR5 (phospholipid scramblase family member 5)
- PLTP (phospholipid transfer protein)
- SELENOI (selenoprotein I)
